GO term: inner kinetochore
Species: Rattus norvegicus
Database: Gene Ontology annotations
Description: The region of a kinetochore closest to centromeric DNA which contains many CENP proteins organized in various subcomplexes including CENP-C, CENP-LN, CENP-HIKM, CENP-OPQUR and CENP-TWSX, but excluding the CENP-A containing heterochromatin.
Identifier: GO:0000939
Synonyms: condensed chromosome inner kinetochore; condensed nuclear chromosome inner kinetochore; inner kinetochore of condensed chromosome; inner kinetochore of condensed nuclear chromosome
Parent terms: is a protein-containing complex; part of kinetochore
Aspect: cellular component
Evidence codes: IBA biological aspect of ancestor; IEA electronic annotation; ISO sequence orthology

Genes annotated directly (2):
- Cenpq (centromere protein Q): part of, IBA; ISO
- Cenpi (centromere protein I): part of, IBA; ISO

Genes annotated directly: part of, IEA; ISO (4):
Orc2, Cenpp, Cenpc, Cenph

Genes annotated directly: part of, ISO (10):
Cenpk, Cenpl, Cenpm, Cenpn, Cenpo, Cenpt, Cenpu, Cenpw, Cenpx, Itgb3bp
